# regulation of cytoplasmic translational initiation in response to stress

Organism: Rattus norvegicus
Source: Gene Ontology annotations
Aspect: biological process
Evidence codes: ISO sequence orthology; ISS sequence or structural similarity

Modulation of the frequency, rate or extent of cytoplasmic translational initiation as a result of a stimulus indicating the organism is under stress. The stress is usually, but not necessarily, exogenous (e.g. temperature, humidity, ionizing radiation).

Genes annotated directly (2):
- Eif2ak4 (eukaryotic translation initiation factor 2 alpha kinase 4): involved in, ISO
- Impact (impact RWD domain protein): involved in, ISS; ISO

Identifier: GO:1990611
Parent terms: is a regulation of translational initiation in response to stress; is a regulation of cytoplasmic translational initiation; is a regulation of cytoplasmic translation in response to stress
